presynapse assembly
Homo sapiens, Harmonizome dataset GO Biological Process Annotations 2023

Link: http://amigo.geneontology.org/amigo/term/GO_0099054
Set type: biological process
Association: gene-biological process associations from curated gene annotations
Measurement: association by literature curation

Genes (16):
- BSN (bassoon presynaptic cytomatrix protein)
- DVL1 (dishevelled segment polarity protein 1)
- FZD1 (frizzled class receptor 1)
- IL1RAPL1 (interleukin 1 receptor accessory protein like 1)
- LRP4 (LDL receptor related protein 4)
- NLGN1 (neuroligin 1)
- NLGN2 (neuroligin 2)
- NLGN3 (neuroligin 3)
- NLGN4X (neuroligin 4 X-linked)
- NLGN4Y (neuroligin 4 Y-linked)
- PCLO (piccolo presynaptic cytomatrix protein)
- PTEN (phosphatase and tensin homolog)
- PTPRD (protein tyrosine phosphatase receptor type D)
- WNT3A (Wnt family member 3A)
- WNT5A (Wnt family member 5A)
- WNT7A (Wnt family member 7A)
